GO term: cyclic nucleotide biosynthetic process
Species: Xenopus laevis
Database: Gene Ontology annotations
Description: The chemical reactions and pathways resulting in the formation of a cyclic nucleotide, a nucleotide in which the phosphate group is in diester linkage to two positions on the sugar residue.
Identifier: GO:0009190
Synonyms: cyclic nucleotide anabolism; cyclic nucleotide biosynthesis; cyclic nucleotide formation; cyclic nucleotide synthesis
Parent terms: is a nucleotide biosynthetic process; is a cyclic nucleotide metabolic process
Child terms with annotated genes: cAMP biosynthetic process (10); cGMP biosynthetic process (3)
Aspect: biological process
Evidence codes: IEA electronic annotation

Genes annotated directly: acts upstream of or within, IEA (17):
adcy4.L adcy8.L npr1.L adcy5.S adcy6.L gucy1b1.S npr2.L gucy2d.S adcy7.L gucy1a2.S adcy1.L adcy8.S adcy6.S gucy2c.L adcy3.L npr1.S adcy9.L
